# LEVOTHYROXINE

Organism: Homo sapiens
Source: DGIdb

Targets (15):
- AHR (aryl hydrocarbon receptor): DTC
- F9 (coagulation factor IX): NCI
- IRS4 (insulin receptor substrate 4): PharmGKB
- NFE2L2 (NFE2 like bZIP transcription factor 2): DTC
- NKX2-5 (NK2 homeobox 5): PharmGKB
- NOX3 (NADPH oxidase 3): PharmGKB
- PAX8 (paired box 8): PharmGKB
- PPARG (peroxisome proliferator activated receptor gamma): DTC
- SERPINE1 (serpin family E member 1): NCI
- SLCO1B1 (solute carrier organic anion transporter family member 1B1): PharmGKB
- TBL1X (transducin beta like 1 X-linked): PharmGKB
- THBD (thrombomodulin): NCI
- THRA (thyroid hormone receptor alpha): agonist; ChEMBL, GuideToPharmacology, TEND, TTD, TdgClinicalTrial
- THRB (thyroid hormone receptor beta): agonist; ChEMBL, DTC, GuideToPharmacology, TEND, TdgClinicalTrial
- TSHB (thyroid stimulating hormone subunit beta): NCI, PharmGKB
